LINC02663
Homo sapiens, Enrichr library lncHUB lncRNA Co-Expression

Set type: genes whose expression correlates most with the named gene across public RNA-seq samples
Resource: https://amp.pharm.mssm.edu/lnchub/

Genes (100):
ACTRT1 ANHX ASIC3 BEND3 C19orf84 C19orf85 CATSPER4 CATSPERT CCDC28A-AS1 CLEC9A CST8 CYLC2 DAOA DCAF4L2 DDX4 DDX43 DEFB118 DEFB123 DEFB128 DKKL1 DMRT1 DPPA5 ERVW-1 EZHIP FAM221B
GDPD4 GIP GJD4 GOLGA6A GOLGA6B GOLGA6C GOLGA6D GOLGA8F GOLGA8G GPHA2 GTSF1 HDGFL1 HYAL4 IGSF5 IQCF5 LPAR2 LRRC69 MIER2 NANOG NANOS3 NFILZ NPIPB11 NR6A1 OR2B3 OR4K2
OR51B5 OR51I1 OR5W2 OR6C2 OR7E24 OR9Q1 P2RY11 PHC1 PIF1 PPM1N PROP1 PRR22 PRSS37 RAD54L RBMXL2 RBMXL3 REC114 RNF17 RPGRIP1 RPL10L SALL4 SLC19A4P SLC35G3 SLC35G4 SLC35G5
SLIRP SPATA22 SPATA3 SPEM1 SPEM2 SPMIP9 TAAR5 TBPL2 TDRD10 TEX54 TMEM225 TPTE TRIML2 TSACC TSPY1 TSPY10 TSPY2 TSPY3 TSPY4 TSPY8 USP6 UTF1 WDR62 ZAN ZNF705D
